Compound: VOGLIBOSE
Species: Homo sapiens
Database: DGIdb

Targets (4):
- GAA (alpha glucosidase): inhibitor; ChEMBL
- SI (sucrase-isomaltase): inhibitor; ChEMBL
- MGAM (maltase-glucoamylase): inhibitor; ChEMBL, TEND, TTD, TdgClinicalTrial
- MGAM2 (maltase-glucoamylase 2 (putative)): inhibitor; ChEMBL
